Organism: Mus musculus
Source: Enrichr library MGI Mammalian Phenotype Level 4 2024
Set type: genes associated with a phenotype
Resource: http://www.informatics.jax.org/

Genes (13):
Ush1g, Itga8, Myo6, Pou4f3, Espn, Cib2, Cdh23, Whrn, Myo7a, Fgf10, Ptprq, Grxcr1, Myo3b

Gene list: Abnormal Vestibular Hair Cell Stereociliary Bundle Morphology MP:0004515
